Organism: Homo sapiens
Source: Harmonizome dataset dbGAP Gene-Trait Associations
Set type: trait
Association: gene-trait associations curated from genetic association studies
Measurement: genetic association by data aggregation from genome-wide association and other genetic association studies

Genes (1):
MTOR

Gene set: Corneal Topography
The measurement of curvature and shape of the anterior surface of the cornea using techniques such as keratometry, keratoscopy, photokeratoscopy, profile photography, computer-assisted image processing and videokeratography. This measurement is often applied in the fitting of contact lenses and in diagnosing corneal diseases or corneal changes including keratoconus, which occur after keratotomy and keratoplasty. (Experimental Factor Ontology, EFO_0004345)
